# GO0050700 card domain binding

Organism: Mus musculus
Source: miEAA, miRWalk GO mature

microRNAs (1):
mmu-miR-34b-5p
